Organism: Homo sapiens
Source: miEAA, GO Annotations indirect mature

microRNAs (199):
hsa-miR-103a-2-5p, hsa-miR-1185-5p, hsa-miR-1197, hsa-miR-122-5p, hsa-miR-1237-3p, hsa-miR-124-3p, hsa-miR-1248, hsa-miR-1277-5p, hsa-miR-129-5p, hsa-miR-1296-3p, hsa-miR-1305, hsa-miR-130b-5p, hsa-miR-133a-3p, hsa-miR-143-5p, hsa-miR-149-3p, hsa-miR-155-5p, hsa-miR-181a-5p, hsa-miR-181b-5p, hsa-miR-181c-5p, hsa-miR-181d-5p, hsa-miR-1827, hsa-miR-186-5p, hsa-miR-190a-3p, hsa-miR-190a-5p, hsa-miR-190b-5p,
hsa-miR-1910-3p, hsa-miR-192-5p, hsa-miR-194-3p, hsa-miR-198, hsa-miR-21-5p, hsa-miR-2110, hsa-miR-214-5p, hsa-miR-215-3p, hsa-miR-215-5p, hsa-miR-2276-5p, hsa-miR-2355-5p, hsa-miR-24-3p, hsa-miR-2467-3p, hsa-miR-25-3p, hsa-miR-26b-5p, hsa-miR-27b-5p, hsa-miR-29b-2-5p, hsa-miR-3074-3p, hsa-miR-30a-5p, hsa-miR-30b-5p, hsa-miR-30c-5p, hsa-miR-30d-5p, hsa-miR-30e-5p, hsa-miR-3127-3p, hsa-miR-3133,
hsa-miR-3135b, hsa-miR-3153, hsa-miR-3187-3p, hsa-miR-3197, hsa-miR-32-5p, hsa-miR-3201, hsa-miR-335-3p, hsa-miR-335-5p, hsa-miR-34a-5p, hsa-miR-3612, hsa-miR-363-3p, hsa-miR-3652, hsa-miR-3657, hsa-miR-3664-3p, hsa-miR-367-3p, hsa-miR-3679-3p, hsa-miR-3679-5p, hsa-miR-3929, hsa-miR-410-3p, hsa-miR-421, hsa-miR-425-3p, hsa-miR-4270, hsa-miR-4271, hsa-miR-4281, hsa-miR-4307,
hsa-miR-4325, hsa-miR-4422, hsa-miR-4430, hsa-miR-4433a-3p, hsa-miR-4435, hsa-miR-4441, hsa-miR-4446-5p, hsa-miR-4448, hsa-miR-4478, hsa-miR-4481, hsa-miR-4505, hsa-miR-4510, hsa-miR-4534, hsa-miR-4540, hsa-miR-4635, hsa-miR-4649-3p, hsa-miR-4653-3p, hsa-miR-4659a-3p, hsa-miR-4659b-3p, hsa-miR-4669, hsa-miR-4687-3p, hsa-miR-4695-5p, hsa-miR-4699-3p, hsa-miR-4701-5p, hsa-miR-4715-5p,
hsa-miR-4722-5p, hsa-miR-4723-5p, hsa-miR-4725-3p, hsa-miR-4728-5p, hsa-miR-4745-5p, hsa-miR-4753-3p, hsa-miR-4768-3p, hsa-miR-4787-5p, hsa-miR-4791, hsa-miR-484, hsa-miR-485-5p, hsa-miR-488-3p, hsa-miR-491-5p, hsa-miR-495-3p, hsa-miR-500b-3p, hsa-miR-5011-5p, hsa-miR-504-3p, hsa-miR-505-3p, hsa-miR-507, hsa-miR-5087, hsa-miR-5094, hsa-miR-510-5p, hsa-miR-512-5p, hsa-miR-513a-5p, hsa-miR-548s,
hsa-miR-551b-5p, hsa-miR-555, hsa-miR-557, hsa-miR-5580-3p, hsa-miR-561-3p, hsa-miR-5688, hsa-miR-5690, hsa-miR-5693, hsa-miR-5698, hsa-miR-571, hsa-miR-5787, hsa-miR-588, hsa-miR-590-5p, hsa-miR-6077, hsa-miR-6078, hsa-miR-6127, hsa-miR-6129, hsa-miR-6130, hsa-miR-6133, hsa-miR-645, hsa-miR-6499-3p, hsa-miR-650, hsa-miR-6511a-5p, hsa-miR-6514-3p, hsa-miR-6514-5p,
hsa-miR-6515-3p, hsa-miR-659-3p, hsa-miR-665, hsa-miR-6715a-3p, hsa-miR-6722-5p, hsa-miR-6733-5p, hsa-miR-6739-5p, hsa-miR-6747-3p, hsa-miR-6754-5p, hsa-miR-6756-3p, hsa-miR-6765-5p, hsa-miR-6771-5p, hsa-miR-6773-3p, hsa-miR-6780b-5p, hsa-miR-6785-5p, hsa-miR-6793-3p, hsa-miR-6808-5p, hsa-miR-6809-3p, hsa-miR-6811-3p, hsa-miR-6815-3p, hsa-miR-6825-5p, hsa-miR-6826-3p, hsa-miR-6832-3p, hsa-miR-6842-3p, hsa-miR-6849-3p,
hsa-miR-6861-5p, hsa-miR-6868-3p, hsa-miR-6870-5p, hsa-miR-6873-5p, hsa-miR-6875-3p, hsa-miR-6879-3p, hsa-miR-6883-5p, hsa-miR-6884-5p, hsa-miR-6892-3p, hsa-miR-6893-5p, hsa-miR-7111-5p, hsa-miR-7114-5p, hsa-miR-7153-3p, hsa-miR-7159-5p, hsa-miR-7160-5p, hsa-miR-7703, hsa-miR-7974, hsa-miR-7977, hsa-miR-8064, hsa-miR-8082, hsa-miR-889-5p, hsa-miR-92a-3p, hsa-miR-92b-3p, hsa-miR-940

microRNA set: regulation of vasoconstriction (GO:0019229)
